Ly6g6c
Mus musculus, miEAA, miRTarBase mature

microRNAs (8):
mmu-miR-2136 mmu-miR-466k mmu-miR-669n mmu-miR-466d-5p mmu-miR-466l-5p mmu-miR-466i-5p mmu-miR-599 mmu-miR-592-5p
